# Influenza A Virus, H1N1 Subtype

Organism: Homo sapiens
Source: Enrichr library PhenGenI Association 2021
Set type: genes mapped to variants associated with a trait
Resource: https://www.ncbi.nlm.nih.gov/gap/phegeni

Genes (89):
APLP1, RPL30P12, FIGLA, PXDNL, LINC00709, GFRA2, MTND2P21, BRAF, SERHL2, LRRTM1, LINGO2, OR9K1P, TEX26-AS1, LINC00871, PTMAP8, TRPC4, ZNF703, HMGN2P8, MUC21, PYDC2, ATAD2B, PTPRR, NUMA1, ABCF1, SNX13,
IGSF11, TMEM97P2, TMEM263, L3MBTL3, DNAJC19P9, RPL31P31, KIF15, MARK2P15, SPRED2, ARF4P5, SLITRK4, TMPRSS11F, AHR, ARAP2, TBC1D2, HSPD1P9, CEP290, RNA5SP299, MAN1C1, RPL7L1P1, PDCD6IP, RPL18P7, CLCN4, WWC3, MMP9,
SMARCE1P4, ARL2BPP5, GIPC2, ESYT2, TUBGCP2, ACSL3, LINC00353, DMD, B4GALT1-AS1, MEDAG, GTF2IRD1, TFDP1, CFAP74, TRPS1, DLG2, BUD13, DDX18, SEC63P2, MTND4P25, SPINK4, SPATA8, GABRG2, LOC339166, SLC9D1, HLA-DQA2,
FECHP1, ST13P20, CEP128, AGFG1, PIP4K2A, NEUROD4, ENPP6, MITF, MUC22, LRP1B, ADAM12, LINC00923, FGF12, PNLIPRP3
